Pathway: eptifibatide pharmacodynamics pathway
Species: Rattus norvegicus
Database: Rat Genome Database Pathway Ontology annotations
Description: The pathway of eftifibatide-interaction and of the biochemical or physiological responses to drug. The platelet aggregation inhibitor belongs to glycoprotein IIb/IIIa inhibitor class. Genetic variations can cause differences in the response of the organism to the drug.
Identifier: PW:0002057
Parent terms: is a eptifibatide drug pathway
Evidence codes: ISO sequence orthology

Genes annotated directly (2):
- Itga2b (integrin subunit alpha 2b): ISO from SMPDB
- Itgb3 (integrin subunit beta 3): ISO from SMPDB
